Organism: Xenopus laevis
Source: Gene Ontology annotations
Aspect: biological process
Evidence codes: IEA electronic annotation

Genes annotated directly (1):
- fancm.L (FA complementation group M L homeolog): acts upstream of or within, IEA

Further genes annotated to more specific terms (7):
ccnb1ip1.L, cenps.L, dmc1.L, fignl1.L, rnf212b.L, shoc1.L, trip13.L

GO term: homologous recombination
A DNA recombination process that results in the exchange of an equal amount of genetic material between highly homologous DNA molecules.
Identifier: GO:0035825
Synonyms: interchromosomal DNA recombination; interstrand DNA recombination
Parent terms: is a DNA recombination
Child terms with annotated genes: reciprocal homologous recombination (7)
